Organism: Homo sapiens
Source: Harmonizome dataset TargetScan Predicted Conserved microRNA Targets
Set type: microRNA
Association: target gene-microRNA associations predicted using conserved miRNA seed sequences
Measurement: association by computational motif search

Genes (314):
PHF7, NRSN1, CFAP44, SEC22A, RAB35, ATP6V1F, ZNF664-RFLNA, SORL1, HIC2, RFLNA, RERE, PAK6, SGMS1, SMG7, PCDHA4, PRELID3B, PCDHA10, PCDHA2, PCDHA7, PCDHA3, MSI1, PCDHA1, PCDH9, PCDHA6, PCDHA11,
PCDHA12, PCDHA13, PCDHA5, PCDHA9, SLC25A15, PCDHA8, PCDHAC1, PCDHAC2, SEL1L3, EIF4B, SIK3, CA10, ANKRD34A, ALX3, YIPF1, TMEM182, FAM222A, TEAD1, SYNM, CTSK, DNMT1, ZNF280C, GABARAP, PTPRE, PARS2,
TOX3, ATG101, RSBN1, LAMP5, SDHC, PCDH10, TARP, VIPAS39, NETO1, HP1BP3, CNTD1, DLC1, TAPBP, KLK5, ADGRB1, TCF12, PRKAR2A, SCARB1, SOX13, ZNF236, CASP14, PAK5, MAP4, FBXL20, VEGFA,
FAM114A1, ABCC1, EPHB2, RETREG3, SLC16A2, ELK1, FAM76A, ELOVL4, THTPA, RIC8B, SIX3, ABCG4, BSN, CSMD2, FAM219A, CCP110, KLC1, THSD7A, GEMIN8, PITPNA, YWHAG, AMIGO2, STXBP5L, KALRN, PLEKHF1,
OSBP2, IGFBP5, LARP1, ZCCHC3, HOOK3, EMC10, MEX3A, ATP8B1, PTCHD1, CAMK1G, RAB14, ENC1, TCF7, CABP4, ADGRL1, NCOA2, LPCAT3, SLA2, FLJ45513, EDA, KCNAB2, LBH, MNT, APBA1, KIAA1328,
CTSE, ZFP1, ARF3, TJP1, CACNA1E, IGF2R, CNPY4, NMNAT2, GPR61, DTX3, HDDC2, MID2, PHLDB1, UNC5C, FAM228A, VPS53, CALN1, MINAR1, SF1, DTX3L, UHMK1, CORO2B, ST8SIA2, FNDC5, TMC5,
TBX19, CBX5, GSK3B, JCHAIN, C1orf122, ZNF385A, PBX2, NFIX, LRRC8E, PADI2, GNG12, KCNN3, PHLPP2, SLC37A2, LINC01588, LRTM2, MAPK14, ESAM, SSBP2, SAR1A, LRFN1, SPTBN4, THRA, STXBP4, IKZF4,
SMG5, HAUS5, GPAT4, CPEB2, MYO18A, LRRC15, WSCD2, SYT2, PBX1, MAP3K13, EYA3, FAIM2, DYNLL2, STAC2, PAFAH1B2, CROCC, RAB3B, MAPRE2, LIMS2, VWA5B2, LUZP1, BCAT2, SYT11, RNF26, ATAT1,
KDM5C, GPX8, VANGL2, SMARCC2, PHYHIP, EFNB1, CCDC43, PALM2AKAP2, RHOG, FAM53B, MATCAP1, CARMIL3, RNF8, DAB2IP, PAX7, CYP4V2, RIMOC1, PCGF2, KLF14, APOBEC4, GRM6, BCL2L15, TANC2, PLEKHA8, UNC45B,
SLC24A4, BCL2L2, MORN4, PAPPA, IP6K1, CHRNA10, CLDN11, DNAJC25, CCNL2, ARHGEF1, TMEM233, C2CD2L, TMEM121B, NEUROD2, TPM3, DELE1, ATXN7L3, STX1B, CSNK1D, PABPC1L2A, PSME3, SLC6A17, MRPL22, HIF3A, CADM4,
GRIA1, LCLAT1, SBK1, NPAS4, EBF1, GNA13, RPRD2, EPB41L1, FURIN, E2F6, RBBP4, FAXC, PRX, PLA2G2F, TRIM67, DOC2A, ST7L, ZNF740, KDM2A, DGKB, RANBP10, RREB1, TM9SF4, CACNA2D2, ST6GAL2,
CAMK2D, MFRP, KLHL3, ATXN1L, URM1, TBC1D20, MYBL1, C10orf105, GPR26, ANKRD52, BAZ2A, NFIB, ANKFY1, MIEF1, FOSL2, PDK3, GPR12, ENAH, SYNGAP1, AGO1, LCOR, XYLT1, DRP2, BEND3, DNAJB2,
BMF, SAMD12, SAP30L, SLC39A14, SLC24A2, PAG1, NDST1, CNTN2, RIMS4, GATAD2B, LOC100130705, TMOD2, SLC12A5, ELAVL3

Gene list: hsa-miR-4306
Link: http://www.targetscan.org/cgi-bin/targetscan/vert_70/targetscan.cgi?mirg=hsa-miR-4306
